# normal lipid binding

Organism: Schizosaccharomyces pombe
Source: PomBase single-locus phenotype annotations

A molecular function phenotype in which occurrence of lipid binding by a gene product (usually a protein) in a mutant is normal (i.e. indistinguishable from wild type).

Genes whose perturbation gives this phenotype (1):
- rng10 (protein Rng10): rng10(951-1038) (partial_amino_acid_deletion, Not assayed or wild type, microscopy) PMID:30840879

Further genes annotated to more specific terms (2):
- cdc15 (F-BAR domain protein Cdc15)
- opy1 (protein opy1)

Identifier: FYPO:0006942
Parent terms: is a normal molecular function; is a binding phenotype
Child terms with annotated genes: normal membrane lipid binding (2)
